Gene list: IL7R
Species: Homo sapiens
Database: Harmonizome dataset Pathway Commons Protein-Protein Interactions
Description: interleukin 7 receptor. The protein encoded by this gene is a receptor for interleukine 7 (IL7). The function of this receptor requires the interleukin 2 receptor, gamma chain (IL2RG), which is a common gamma chain shared by the receptors of various cytokines, including interleukine 2, 4, 7, 9, and 15. This protein has been shown to play a critical role in the V(D)J recombination during lymphocyte development. This protein is also found to control the accessibility of the TCR gamma locus by STAT5 and histone acetylation. Knockout studies in mice suggested that blocking apoptosis is an essential function of this protein during differentiation and activation of T lymphocytes. The functional defects in this protein may be associated with the pathogenesis of the severe combined immunodeficiency (SCID). Alternatively spliced transcript variants have been found for this gene. [provided by RefSeq, May 2014] (NCBI Entrez Gene Database, 3575)
Link: http://www.ncbi.nlm.nih.gov/gene/3575
Set type: interacting protein
Association: protein-protein associations from low-throughput or high-throughput protein-protein interaction data
Measurement: association by data aggregation

Genes (106):
ALYREF, CBL, CIRBP, CPSF1, CRLF2, DDX21, DDX39B, DDX3X, DDX5, DHX36, DHX9, EIF2AK2, ELAVL1, EMG1, FAU, FUS, FYN, G3BP1, H1-10, H1-2, H1-4, H2BC21, HNRNPA0, HNRNPA3, HNRNPAB,
HNRNPC, HNRNPD, HNRNPDL, HNRNPH3, HNRNPL, HNRNPR, HNRNPU, HNRNPUL1, HNRNPUL2, IL2RG, IL7, ILF2, ILF3, JAK1, JAK3, KIT, LYN, MAP4, NONO, NUCLEOLIN, PABPC1, PABPC4, PABPN1, PIK3R1, PTBP1,
PTK2B, PTMA, PURA, PURB, QKI, RACK1, RAD21, RBM3, RBMX, RPL15, RPL18, RPL22, RPL29, RPL30, RPL31, RPL6, RPL7, RPL8, RPS20, RPS3, RPSA, RRAGA, RSL1D1, SAFB, SF1,
SF3A1, SF3B1, SNRNP70, SNRPA, SNRPB, SNRPD1, SNRPD2, SNRPD3, SNRPE, SNRPF, SNRPG, SRP14, SRP9, SRSF3, SRSF9, SSB, STAT3, STAT5A, STAT5B, SYNCRIP, TOE1, TOP1, TSLP, U2AF1, U2AF2,
UBC, YBX1, YBX3, YWHAE, YWHAG, ZNF787
